# CCBL2

Organism: Homo sapiens
Source: Harmonizome dataset Pathway Commons Protein-Protein Interactions
Set type: interacting protein
Association: protein-protein associations from low-throughput or high-throughput protein-protein interaction data
Measurement: association by data aggregation

cysteine conjugate-beta lyase 2. This gene encodes an aminotransferase that transaminates kynurenine to form kynurenic acid. Kynurenic acid is a metabolite of tryptophan. Multiple alternatively spliced transcript variants that encode different proteins have been described for this gene. This gene shares 5' exon structure with the RNA binding motif protein, X-linked-like 1 locus on chromosome 1, but the coding sequences are non-overlapping. [provided by RefSeq, Jun 2009] (NCBI Entrez Gene Database, 56267)

Genes (786):
KRT31, ARG1, GPC4, NCOA5, RPL10A, DDX17, MYCBP2, TBC1D15, GTPBP4, GRB2, TTN, ATP5PO, PDXK, CIZ1, PSMC4, SFPQ, DSC2, SQSTM1, EIF2AK2, SRP14, PSME3, PDIA3, SF3A1, RAB1A, HNRNPR,
RANBP6, SRSF9, ACADM, CTSA, SNRPE, PHB1, RPS18, RPLP2, ATP1A2, ZC3HAV1L, RPS11, BRIX1, KRT3, CUL1, AAMP, MCCC2, DDX5, PABPC4, MCM3, U2SURP, DLST, ALB, NIPSNAP2, RBM15, CDSN,
RPLP1, PHGDH, DSG4, DYNC1H1, RNMT, ALDH9A1, WDR48, DYNC1LI1, SDHA, CDK4, PPIA, ZNF326, YBX1, RAE1, MAP1B, PSMB1, NBR1, NIPSNAP1, TIMM50, DDB1, VTN, HSPA9, SNRNP70, PRPF8, BCKDHA,
LTV1, CANX, GSTP1, PTBP1, C8orf33, DHX8, HUWE1, KRT16, DHX15, NRF1, DPF2, HSP90AB1, KLHL12, IQSEC1, EIF5A2, ACOX1, CSNK2A2, RFC4, CUL9, SLK, DNAAF4, SEC24C, ALDH2, HNRNPUL1, GLO1,
RPL36, RASSF1, TNRC6B, CLIC1, SRRM2, POLR2A, PDHB, PRDX3, RPS16, SERPINB2, RPL7A, SERPINB3, PEBP1, PRPH, LRRC15, TSR2, NUP88, RPS4X, FLG, KRT77, RPL28, H1-10, CPSF1, F7, SF3B3,
AHSA1, HNRNPH2, CALML5, ATG4A, RPL11, CKAP4, ATP1A1, DKC1, TRAP1, FBL, SPTAN1, MARS1, ALYREF, DDX3X, GTF2I, TCP1, EPDR1, ACACA, EIF5A, H1-0, GART, YLPM1, XRN2, DOK7, GABARAPL1,
KRT14, HSPA4, HNRNPA0, KRT80, ANXA4, RPS25, PACS1, UBA52, RPL31, GGH, DNAJC7, VSIG8, SRPX, AGO1, ANKFY1, CUL3, ALDH3A2, RBM15B, NEK1, WDR5, KHSRP, SRSF11, ATG4B, RFC1, KRT6A,
NAP1L1, SEC24B, HSD17B4, CCT4, XPNPEP3, RPL13A, SSB, SYNCRIP, SERBP1, U2AF1, SEC23B, SSBP1, FLNA, DAZAP1, CLINT1, UBA5, PHB2, CLTCL1, KARS1, ZNF638, SAMHD1, SRSF1, KRT33B, PPP3CB, CCT2,
BCL2L2-PABPN1, RAB11FIP5, TPI1, PDCD6, ZC3H4, NXF1, CSTA, PRKAG1, DLAT, TAGLN2, PAICS, FAM91A1, KRT24, LARP1, PURA, RAB15, CCT7, EEF1G, TRIM45, TGM3, EXOSC1, RPS17, PPP1CC, DHX36, THOC6,
ANK2, IMPDH2, GRWD1, MOV10, EEF1A2, RPL30, FASN, POF1B, CDC5L, PLOD1, NUP210, NAP1L4, LGMN, NPM1, ECH1, IQCB1, PLOD3, SHMT1, PGAM2, HNRNPAB, TIA1, HNRNPCL1, ARF1, TEFM, ATP5MG,
RPL7L1, HSPH1, HYOU1, LUC7L2, SERPINB4, NUP214, RPS20, PLS3, NOP2, SLC25A6, PIP, FTO, NSMAF, RBMXL2, GMPPA, DOCK7, ELAVL1, QPCT, RPS15A, HNRNPDL, RPL22, H2AC4, COXFA4, PUF60, RPL18,
S100A11, FLG2, TPR, IGKV1-5, TUBA3C, STK3, TFG, HNRNPM, NCBP1, CUL4B, PRDX2, MTAP, HSPE1, SMARCA4, TUBB2A, ZNF207, TENM3, YWHAB, SDHB, ACTA2, STRAP, H2BC13, NONO, PRDX1, RPL14,
SLC16A1, GAR1, IGF2BP1, PCBP1, GABARAPL2, H2AZ2, MPP2, BAG4, SNRPD3, MYL6, RPL6, IQGAP2, MATR3, CBS, KRT10, HACD3, ANXA2, RCBTB1, PRPF38B, EXOSC10, EEF2, HNRNPA2B1, HSPB1, ILF3, RPF2,
RPS14, LRRC47, RFC2, RPL27, RPS24, FLNB, MYH9, MTHFD1, RPL3, MYBBP1A, DCD, HNRNPH1, YAE1, KRT35, COA6, HLA-B, RPL38, TUBB4B, CPSF6, LYAR, PRPF39, HSP90B1, EXOSC9, FAU, KRT1,
PSMB5, YWHAQ, CHTOP, MCM5, PRMT5, LMNA, ILF2, NCOA7, PPA1, BCAS2, RCC2, SMARCB1, EPPK1, EWSR1, RAB33B, PRKAR2A, KRT71, LANCL1, AAK1, GFAP, KRT27, H1-2, KRT2, DNAJC10, KRT6C,
SMARCC1, YBX3, BEND5, KCNH2, SNRPD2, C1QBP, MRPS11, WDR77, DDX24, ENO2, VDAC2, ATG3, RPS7, PCMT1, RPS10, KRT82, RPL5, RPL19, SRSF2, MYO1B, EIF6, PLRG1, MAT2A, H4C6, RRS1,
TIAL1, G3BP2, MRPS14, PKM, LIN28A, GMDS, NACA, SNRNP200, MDH2, PGK1, SEC24A, RPL10, HSPA6, EEF1A1, RPS19, SLC25A5, HSDL2, AGL, RBM28, AGO2, TUBA1C, SAFB, DDX20, IPO5, ATG7,
LIN7A, CAT, TEX10, TTBK2, DDX21, CYP4Z2P, U2AF2, PFN2, F8, CSTB, CALR, STBD1, SSR4, HNRNPH3, RBMX, COPB1, PSMC3, TUBA4A, HAT1, HSPD1, SF3B1, HSPA8, SRSF7, MIF, EEF1D,
MSH6, ATP6V1G2, MAP7D1, RBM39, EZR, RBM14, RABIF, GNL3, CCT5, C18orf32, NFKB1, PRH2, NEK9, SNRPD1, GRSF1, FTSJ3, PRPF6, NKRF, STRBP, YTHDF2, SMARCC2, MTREX, YWHAE, NIP7, HNRNPC,
ATP5F1C, ZCCHC8, MTPN, TUFM, WBP2, ATP5F1B, PCBP2, NIF3L1, PPP2CA, NME1, GYG1, RPL8, SUPT16H, PABPC1, IARS1, AIFM1, PRPF19, KHDRBS1, HADHB, GPI, FUS, AZGP1, AMPD1, LGALS3BP, RPL34,
LLGL1, CARM1, RPL7, RPL4, PRKAA1, RASSF5, SNRPB, HSPA7, RPS5, CKB, DDX41, TRIM28, DARS1, EXOSC3, TF, RDX, TRA2A, LGALS7B, TBC1D2B, RPS6, RAB7A, SNRPC, GAPDH, RTCB, FOXK1,
RO60, PDIA6, EPRS1, SET, TARDBP, TSR1, RBBP6, KRT76, G3BP1, PAIP2, TAF15, XRCC5, RPTN, SEC23A, IGF2BP2, EXOSC4, PPP2R2B, ENO1, CHD4, RPL23A, HADHA, DDX1, RAB3GAP2, NUDT16L1, FOXK2,
CCT3, COPS5, TSLIG3A, TMED10, S100A9, DNAJB1, RRP1, TRIM41, H2BC21, GYS1, DHX57, IGHM, OAT, SERPINB13, EXOSC2, PRDX6, TGM1, DUT, PDCD6IP, KRT85, KRT9, RPL12, KRT13, RPL23, SRSF10,
ACAT1, PCBD1, CRKL, GMPS, NOC3L, CNN3, IRGQ, UNC80, SLC25A3, PRDX4, RANBP2, RPL15, PRRC2C, DDOST, RPL26L1, CIRBP, IGHG2, UBE2L3, WDR11, DHX9, PRMT1, NEDD4, YWHAZ, CBR3, HPRT1,
IRS4, GM2A, SNRNP27, RPL18A, S100A8, DSG1, PSPC1, MTHFD1L, DAP3, CLTC, KRT5, P4HB, BUB3, HSPA5, HNRNPD, HSP90AA2P, ALDOC, GTF3C3, PLEC, RPN1, PRKCZ, LDHA, UBC, TUBB, RTRAF,
RUVBL1, HNRNPL, KBTBD6, RPS8, JUP, PRKCI, ANXA7, EEF1B2, DNAJA1, MAP1S, CCT8, AGO3, PSMA6, HNRNPA3, GSN, S100A16, PPP2R1A, PWP1, PKP1, DNAJA2, RPL35A, NUDT1, ZNF510, KEAP1, POLR2E,
HERC2, TUBB1, TMEM160, RSL1D1, ANXA1, CTPS1, TECR, ERH, HSPA4L, RPL24, SFN, FNIP1, TUT4, MMP2, STK4, TXN, RBM4B, SEC61A1, MAP1A, RNPS1, DSP, CAPZB, RAB39A, RBM12B, APOBEC3B,
FYCO1, WDFY3, CCT6A, RBBP4, HNRNPUL2, CSNK2A1, HNRNPF, KPNA2, KRT75, RPL37A, KRT17, AHCY, DHX30, MRPS22, PABPN1, CORO1C, NOM1, DDX27, EBNA1BP2, SMC1A, SNRPG, ACTN1, RFC5, RPLP0, SRRT,
SNRPF, WDR45B, RPS9, DLD, HNRNPU, YTHDC2, ATG16L1, CYP2C8, PYGL, SLC25A13, HNRNPK, RPL13, RPS2, HNRNPA1, DENND3, SPTBN1, EFTUD2, ACTBL2, SNRPA, RPS23, RPL21, HSP90AB2P, POLR1A, HSD17B10, AHNAK,
TMC1, LETM2, MAP1LC3B, HP1BP3, SF3B4, CAD, DGAT2L7P, PRKDC, SRSF4, FLCN, RUVBL2, CTSD, RPS3, SRP9, KRT78, VIM, TOP1, DOK1, CFL1, XRCC6, ATP5F1A, PCNA, SAFB2, MAP4, KRT4,
HSPA1B, SRSF5, IGF2BP3, RBM3, KRT6B, RPS13, STIP1, NUCLEOLIN, PEF1, GPC6, PSMB2, GABARAP, ANAPC1, CPAP, RBM22, HSP90AA1, HSPA1L, WDR62, SERPINH1, RCN2, MAP1LC3A, EIF4A1, FLNC, GLA, LSM2,
NUDT21, TRIM21, GARS1, GUCY2F, PFN1, RBM34, POFUT2, ACTB, SRSF3, RPL10L, ALDH1B1

Link: http://www.ncbi.nlm.nih.gov/gene/56267
